GO Biological Process Annotations 2025
Organism: Homo sapiens
Source: Harmonizome
curated annotations of genes with biological processes

BHMT, BHMT2 (amino acid salvage; Any process which produces an amino acid from derivatives of it, without de novo synthesis. (Gene Ontology, GO_0043102))
AK4, NUDT5, RRM1, RRM2, RRM2B (ribonucleoside diphosphate metabolic process; The chemical reactions and pathways involving a ribonucleoside diphosphate, a compound consisting of a nucleobase linked to a ribose sugar esterified with diphosphate on the sugar. (Gene Ontology, GO_0009185))
DBH, GATA3, INSM1, MOXD1, TH (norepinephrine biosynthetic process; The chemical reactions and pathways resulting in the formation of norepinephrine, a hormone secreted by the adrenal medulla, and a neurotransmitter in the sympathetic peripheral nervous system and in some tracts in the central nervous system. It is also the demethylated biosynthetic precursor of epinephrine. (Gene Ontology, GO_0042421))
GNE, NANP, NANS (N-acetylneuraminate biosynthetic process; The chemical reactions and pathways resulting in the formation of N-acetylneuraminate, the anion of 5-(acetylamino)-3,5-dideoxy-D-glycero-D-galacto-non-3-ulosonic acid. (Gene Ontology, GO_0046380))
HMGB1 (regulation of restriction endodeoxyribonuclease activity)
NTN4, PXDN, RAMP2 (basement membrane assembly; The aggregation, arrangement and bonding together of a set of components to form a basement membrane, a part of the extracellular region that consists of a thin layer of dense material found in various animal tissues interposed between the cells and the adjacent connective tissue. (Gene Ontology, GO_0070831))
ANGPT1, ANHX, CFLAR, MYOG, SIX1 (regulation of skeletal muscle cell proliferation; Any process that modulates the frequency, rate or extent of skeletal muscle cell proliferation. (Gene Ontology, GO_0014857))
OSR1, PDGFRB, SHH, STAT1 (cell proliferation involved in metanephros development; The multiplication or reproduction of cells, resulting in the expansion of the population in the metanephros. (Gene Ontology, GO_0072203))
BCO2 (lutein catabolic process)
BET1, VTI1A, VTI1B, YIPF4, YIPF5, YIPF7 (vesicle fusion with Golgi apparatus; The joining of the lipid bilayer membrane around a vesicle to the lipid bilayer membrane around the Golgi. (Gene Ontology, GO_0048280))
IL40, FCGR2B, GPR183 (mature B cell differentiation; The process in which transitional stage B cells acquire the specialized features of mature B cells in the spleen. (Gene Ontology, GO_0002335))
CENPE, DLGAP5, KPNB1 (mitotic chromosome movement towards spindle pole; The cell cycle process in which the directed movement of chromosomes from the center of the spindle towards the spindle poles occurs. This mediates by the shortening of microtubules attached to the chromosomes, during mitosis. (Gene Ontology, GO_0007079))
SAAL1, TNF (positive regulation of synoviocyte proliferation)
FADD, PDPN, RIPK3, RORC, TGFB1, TNFRSF11A (lymph node development; The process whose specific outcome is the progression of lymph nodes over time, from their formation to the mature structure. A lymph node is a round, oval, or bean shaped structure localized in clusters along the lymphatic vessels, with a distinct internal structure including specialized vasculature and B- and T-zones for the activation of lymphocytes. (Gene Ontology, GO_0048535))
DACT1, DACT2, DAND5, NCLN, NOMO3, SHH (regulation of nodal signaling pathway; Any process that modulates the frequency, rate or extent of nodal signaling pathway. (Gene Ontology, GO_1900107))
RHOA, STARD13 (endothelial tube lumen extension)
PTN (dendrite regeneration; The regrowth of dendrites in response to their loss or damage. (Gene Ontology, GO_0031104))
KAT2B, MALSU1, NUDT16 (negative regulation of ribosome biogenesis; Any process that decreases the rate, frequency or extent of ribosome biogenesis. Ribosome biogenesis is the cellular process that results in the biosynthesis of constituent macromolecules, assembly, and arrangement of constituent parts of ribosome subunits. (Gene Ontology, GO_0090071))
SLPI (mannose to fructose-6-phosphate catabolic process)
ABCC5, SLC17A9 (guanine nucleotide transport)
MEF2C, RELN (regulation of synaptic activity; Any process that modulates the frequency, rate or extent of synaptic activity, the controlled release of neurotransmitters into the synaptic cleft and their subsequent detection by a postsynaptic cell. (Gene Ontology, GO_0060025))
CHCHD10, KCNN4 (stabilization of membrane potential; The accomplishment of a non-fluctuating membrane potential, the electric potential existing across any membrane arising from charges in the membrane itself and from the charges present in the media on either side of the membrane. (Gene Ontology, GO_0030322))
KDF1, REXO2, TP63 (regulation of epidermal cell division; Any process that modulates the frequency, rate or extent of the physical partitioning and separation of an epidermal cell into daughter cells. An epidermal cell is any of the cells that make up the epidermis. (Gene Ontology, GO_0010482))
SLC45A2, SLC45A3, SLC45A4 (disaccharide transport)
SLC6A12, SLC7A6 (glycine betaine transport)
CYP4F12, CYP4F2, CYP4F3, DPEP1, DPEP2 (icosanoid catabolic process; The chemical reactions and pathways resulting in the breakdown of icosanoid. (Gene Ontology, GO_1901523))
RBP4 (female genitalia morphogenesis; The process in which the anatomical structures of female genitalia are generated and organized. (Gene Ontology, GO_0048807))
MLYCD, NUDT19, NUDT7, NUDT8 (malonyl-CoA catabolic process; The chemical reactions and pathways resulting in the breakdown of malonyl-CoA, the S-malonyl derivative of coenzyme A. (Gene Ontology, GO_2001294))
IL16, PLPP6 (positive regulation of neutrophil activation)
PDGFRA, PDGFRB, TCF21 (metanephric glomerulus vasculature morphogenesis)
